regulation of cytoplasmic translational initiation in response to stress
Sus scrofa, Gene Ontology annotations

Modulation of the frequency, rate or extent of cytoplasmic translational initiation as a result of a stimulus indicating the organism is under stress. The stress is usually, but not necessarily, exogenous (e.g. temperature, humidity, ionizing radiation).

Identifier: GO:1990611
Parent terms: is a regulation of translational initiation in response to stress; is a regulation of cytoplasmic translational initiation; is a regulation of cytoplasmic translation in response to stress
Aspect: biological process
Evidence codes: IEA electronic annotation

Genes annotated directly (1):
- IMPACT (impact RWD domain protein): involved in, IEA
